microRNA set: DLD
Species: Homo sapiens
Database: miEAA, NPInter precursor

microRNAs (3):
hsa-mir-107, hsa-mir-6838, hsa-mir-99a
